Organism: Xenopus laevis
Source: Gene Ontology annotations
Aspect: molecular function
Evidence codes: IEA electronic annotation

Genes annotated directly (1):
- gsr.L (glutathione reductase L homeolog): enables, IEA

GO term: glutathione-disulfide reductase (NADPH) activity
Catalysis of the reaction: 2 glutathione + NADP+ = glutathione disulfide + NADPH + H+.
Identifier: GO:0004362
Synonyms: glutathione reductase activity; glutathione-disulfide reductase (NADP) activity; glutathione-disulfide reductase activity; glutathione-disulphide reductase activity
Parent terms: is a glutathione disulfide oxidoreductase activity; is a antioxidant activity; is a oxidoreductase activity, acting on a sulfur group of donors, NAD(P) as acceptor
